# ZNF248 (zinc finger protein 248)

Organism: Homo sapiens
Source: ChEA3 tissue library, brain
Content: genes co-expressed with the factor in samples of this tissue

Co-expressed genes (300):
MCF2, DRP2, GRIA2, SGIP1, UNC80, GRIK2, NBEA, ADGRB3, KIAA0408, SLC4A10, SCN1A, CACNB4, STXBP5L, GRIA3, RABGAP1L, SCN2A, ARHGAP21, PCLO, HERC1, NRXN1, SYNE1, PLCB1, ERICH3, NTRK3, KALRN,
LRRC7, SCN8A, PPFIA2, DLG2, NEGR1, KCNMA1, KCNB1, RAPGEF2, RYR2, MAGI2, GRM5, STXBP5, REPS2, KCNH1, SMARCA2, DOCK3, PDE4DIP, FUT9, ZNF563, LYST, ANKRD36BP2, TAOK3, KPNA5, ANK2, ARHGAP26,
HIVEP2, ARFGEF3, LRP1B, MYO5A, CLASP2, UBR3, CSMD1, MAP2, SORL1, UNC13C, GPRASP1, ATXN1, SORBS1, VPS13C, NALCN, FRMPD4, C4orf50, FRRS1L, FMN1, GABRA2, NAV3, DPY19L2P1, FBXW7, MYCBP2, ARHGAP20,
FAM241A, MRTFB, DLGAP1, ITPR1, RIMS1, NFAT5, ABCA5, OXR1, TMEM45A, DGKI, MAP3K5, RPAP2, RIMS2, KCNQ5, HCN1, AAK1, DLGAP2, CHL1, AL135791.1, UNC13A, DNM3, FRY, LSAMP, TTLL7, DST,
MCF2L2, CADM2, ANKS1B, PSD3, TBC1D8B, GABRB2, CCDC88A, LRFN5, PEX5L, CDKL5, TMOD2, VPS13D, CACNA1E, LONRF2, ST8SIA3, SAMD12, SLC7A14, AKAP11, ZNF25, CNKSR2, GRIN2A, AP000769.1, ERC2, ST8SIA5, ATP2B1,
BLOC1S6, NEDD4, TARBP1, KCNQ3, TRIM9, ASTN2, SULT1B1, CCDC144A, ANKRD36C, PJA2, CELF2, KCNA2, COX6CP8, GLRB, ANK3, JAKMIP1, PREPL, PCDH9, PTPRT, GLS, FRK, KCNA10, ADAM22, MIPOL1, AJAP1,
PRKCB, WDFY3, KIAA1328, GRIN2B, INPP4A, RGPD6, KIF3A, ADAM32, C11orf87, CAMSAP2, ARHGEF9, SLC24A2, SPTBN1, GABRA4, MRGPRD, STEAP2, DOCK9, GXYLT1P3, KIF5C, TRHDE, ATP9B, CSMD3, DOP1A, PEG3, KCNS2,
MCTP1, BLTP1, SPTAN1, TTN, TNIK, ARAP2, KIF1B, OGA, ATP8A2, IPCEF1, MEF2C, AMY2B, MYRIP, CPEB4, SOD2, FAM228B, ARHGEF12, PPIP5K1, RTN4, PTPN4, TRANK1, SV2B, CREG2, RGS7, RGS7BP,
PDZD2, HOMER1, ARHGAP32, KIAA1549L, KCNV1, ZNF483, GAD2, OTOGL, CCDC144BP, DMD, FAM135B, SYT1, EIF4BP4, LRRK2, AKT3, UNC79, CNTN1, GABRA1, EPS15, GABRG2, SYT16, ZNF365, KCTD16, CACNA1B, LMBRD2,
FBXO15, VPS13B, TMEM132B, C2CD5, CPEB3, GPR61, NR3C2, BTBD8, PRKACB, LDLRAD4, AK5, WDPCP, DCLK1, ZYG11B, DOCK4, EPHA6, CLVS2, GDA, HECW1, ADCY2, ZDHHC23, ATP2B2, MACF1, GPR158, ANKRD12,
DNAJC6, NIPAL2, FLRT2, CACNA1C, KRT222, MAPK10, NDUFB10P2, SIPA1L1, ANKRD36, CFLAR, CIT, HYDIN2, ODF2L, MYT1L, KCNC2, TAOK1, RORA, CHRM3, AP3B2, SECISBP2L, CALM1, TNR, TRIM2, ATP8A1, CLIP4,
SCN3A, CFAP69, SHISA9, SMG1, SZT2, RAPGEF5, MBNL2, PLPPR4, CH17-472G23.4, PCDH10, ACSL6, ADAMTSL3, RYR3, MYO9A, KIAA0319, RBFOX1, OPTN, MTUS2, TSPOAP1, DOK6, GPR179, MTMR7, NECAB1, HLF, TMEM212
